# Parkinson's disease 6

Organism: Homo sapiens
Source: Rat Genome Database disease ontology annotations
Evidence codes: EXP inferred from experiment; IAGP association of genotype and phenotype; IEP expression pattern; ISS sequence or structural similarity

An early-onset Parkinson's disease that has material basis in mutations in the PINK1 gene on chromosome 1p36.12.

Genes annotated directly (6):
- MT-ND6 (mitochondrially encoded NADH dehydrogenase 6): IAGP from ClinVar PMID:21457906
- PINK1 (PTEN induced kinase 1): EXP from CTD PMID:19048950; IAGP from ClinVar; IAGP from OMIM; 14 more
- MT-ND5 (mitochondrially encoded NADH dehydrogenase 5): IAGP from ClinVar
- PINK1-AS (PINK1 antisense RNA): IAGP from ClinVar PMID:16547921
- PARK7 (Parkinsonism associated deglycase): IAGP from ClinVar
- MTFP1 (mitochondrial fission process 1): IEP PMID:19492057

Identifier: DOID:0060369
Synonyms: autosomal recessive early-onset Parkinson's disease 6; autosomal recessive early-onset Parkinson disease 6; early-onset Parkinson disease 6; PARK6; Parkinson disease 6; PINK1-related parkinsonism
Parent terms: is a autosomal recessive disease; is a early-onset Parkinson's disease; is a digenic disease
